Organism: Mus musculus
Source: miEAA, miRBase Seed family mature

microRNAs (1):
- mmu-miR-763

microRNA set: CAGCUGG
